Atp6v1a
Mus musculus, miEAA, miRTarBase mature

microRNAs (2):
- mmu-miR-181a-5p
- mmu-miR-7b-5p
